Organism: Canis lupus familiaris
Source: Gene Ontology annotations
Aspect: molecular function
Evidence codes: IEA electronic annotation

Genes annotated directly (1):
- LRRC8A (leucine rich repeat containing 8 VRAC subunit A): contributes to, IEA

Genes annotated directly: enables, IEA (5):
PANX1, SLC1A1, MCOLN3, MCOLN1, SLC26A7

Further genes annotated to more specific terms (74):
- A0A8I3MPJ5
- A0A8I3NLF3
- A0A8I3NY67
- A0A8I3PIM9
- A0A8I3PKJ5
- A0A8I3Q383
- A0A8I3RPF5
- ANO1 (anoctamin 1)
- ANO2 (anoctamin 2)
- ANO3 (anoctamin 3)
- ANO4 (anoctamin 4)
- ANO5 (anoctamin 5)
- ANO6 (anoctamin 6)
- ANO7 (anoctamin 7)
- ANO8 (anoctamin 8)
- ANO9 (anoctamin 9)
- BEST1 (bestrophin 1)
- BEST2 (bestrophin 2)
- BEST3 (bestrophin 3)
- BEST4 (bestrophin 4)
- BSND (barttin CLCNK type accessory subunit beta)
- CFTR (CF transmembrane conductance regulator)
- CLCA1 (chloride channel accessory 1)
- CLCA2 (chloride channel accessory 2)
- CLCA4 (chloride channel accessory 4)
- CLCC1 (chloride channel CLIC like 1)
- CLCN1 (chloride voltage-gated channel 1)
- CLCN2 (chloride voltage-gated channel 2)
- CLCN3 (chloride voltage-gated channel 3)
- CLCN4 (chloride voltage-gated channel 4)
- CLCN5 (chloride voltage-gated channel 5)
- CLCN6 (chloride voltage-gated channel 6)
- CLCN7 (chloride voltage-gated channel 7)
- CLCNK (chloride voltage-gated channel K)
- CLIC2 (chloride intracellular channel 2)
- CLIC3 (chloride intracellular channel 3)
- CLIC4 (chloride intracellular channel 4)
- CLIC6 (chloride intracellular channel 6)
- CLNS1A (chloride nucleotide-sensitive channel 1A)
- GABRA2 (gamma-aminobutyric acid type A receptor subunit alpha2)
- GABRA3 (gamma-aminobutyric acid type A receptor subunit alpha3)
- GABRA5 (gamma-aminobutyric acid type A receptor subunit alpha5)
- GABRB1 (gamma-aminobutyric acid type A receptor subunit beta1)
- GABRB2 (gamma-aminobutyric acid type A receptor subunit beta2)
- GABRB3 (gamma-aminobutyric acid type A receptor subunit beta3)
- GABRD (gamma-aminobutyric acid type A receptor subunit delta)
- GABRE (gamma-aminobutyric acid type A receptor subunit epsilon)
- GABRP (gamma-aminobutyric acid type A receptor subunit pi)
- GABRQ (gamma-aminobutyric acid type A receptor subunit theta)
- GLRA1 (glycine receptor alpha 1)
- GLRA2 (glycine receptor alpha 2)
- GLRA3 (glycine receptor alpha 3)
- GLRA4 (glycine receptor alpha 4)
- GLRB (glycine receptor beta)
- GPR89A (G protein-coupled receptor 89A)
- LOC102152873 (voltage-dependent anion-selective channel protein 1-like)
- LOC119870527 (chloride intracellular channel protein 1)
- LRRC8B (leucine rich repeat containing 8 VRAC subunit B)
- LRRC8D (leucine rich repeat containing 8 VRAC subunit D)
- LRRC8E (leucine rich repeat containing 8 VRAC subunit E)
- P2RX5 (purinergic receptor P2X 5)
- SLC17A3 (solute carrier family 17 member 3)
- SLC1A4 (solute carrier family 1 member 4)
- SLC26A11 (solute carrier family 26 member 11)
- SLC26A8 (solute carrier family 26 member 8)
- SLC26A9 (solute carrier family 26 member 9)
- TMC4 (transmembrane channel like 4)
- TMEM87A (transmembrane protein 87A)
- TTYH1 (tweety family member 1)
- TTYH2 (tweety family member 2)
- TTYH3 (tweety family member 3)
- VDAC1
- VDAC2
- VDAC3

GO term: monoatomic anion channel activity
Enables the energy-independent facilitated diffusion of a monoatomic anion through a transmembrane aqueous pore or channel.
Identifier: GO:0005253
Parent terms: is a monoatomic ion channel activity; is a monoatomic anion transmembrane transporter activity
Child terms with annotated genes: volume-sensitive anion channel activity (7); chloride channel activity (61); voltage-gated monoatomic anion channel activity (18); ligand-gated monoatomic anion channel activity (31)
